Gene set: MP_ABNORMAL_PARTURITION
Species: Mus musculus
Database: MSigDB 2026.2.Mm, Mammalian Phenotype Ontology
Description: defect in the process of labor and delivery in female animals
Exact source: MP:0002907

Members (29):
Dnmt3a, Oxt, Nr1h2, Antxr2, Dll3, Pla2g4a, Rln1, Tcf23, Akr1c18, Rxfp1, Kcnn3, Clock, B4galt1, Ptgs1, Hpgd, Sting1, Setd3, Nrk, Ptgfr, Cnr1, Kpna1, Ldoc1, Gab3, Cenpb, Kalrn,
Gadd45a, Dscam, Mir505, Srd5a1
